positive regulation of interleukin-1 production
Bos taurus, Gene Ontology annotations

Any process that activates or increases the frequency, rate, or extent of interleukin-1 production.

Identifier: GO:0032732
Synonyms: positive regulation of IL-1 production; up regulation of interleukin-1 production; up-regulation of interleukin-1 production; upregulation of interleukin-1 production
Parent terms: is a positive regulation of cytokine production; is a regulation of interleukin-1 production
Regulates: positively regulates interleukin-1 production
Child terms with annotated genes: positive regulation of interleukin-1 alpha production (1); positive regulation of interleukin-1 beta production (29)
Aspect: biological process
Evidence codes: IEA electronic annotation; ISS sequence or structural similarity

Genes annotated directly (4):
- PANX1 (pannexin 1): involved in, IEA
- PANX2 (pannexin 2): involved in, IEA
- PANX3 (pannexin 3): involved in, IEA
- TMED10 (transmembrane p24 trafficking protein 10): involved in, ISS; IEA

Further genes annotated to more specific terms (30):
- AGER (advanced glycosylation end-product specific receptor)
- CASP1 (caspase 1)
- CCL3 (chemokine (C-C motif) ligand 3)
- CD36 (CD36 molecule (CD36 blood group))
- CLEC7A (C-type lectin domain containing 7A)
- EGR1 (early growth response 1)
- F2RL1 (F2R like trypsin receptor 1)
- FZD5 (frizzled class receptor 5)
- GSDMD (gasdermin D)
- HSPB1 (heat shock protein family B (small) member 1)
- IL6 (interleukin 6)
- INAVA (innate immunity activator)
- JAK2 (Janus kinase 2)
- MEFV (MEFV innate immunity regulator, pyrin)
- MYD88 (MYD88 innate immune signal transduction adaptor)
- NLRC4 (NLR family CARD domain containing 4)
- NLRP1 (NLR family pyrin domain containing 1)
- NLRP3 (NLR family pyrin domain containing 3)
- NOD2 (nucleotide binding oligomerization domain containing 2)
- P2RX7 (purinergic receptor P2X 7)
- PYCARD (PYD and CARD domain containing)
- RIPK2 (receptor interacting serine/threonine kinase 2)
- S100A13 (S100 calcium binding protein A13)
- STAT3 (signal transducer and activator of transcription 3)
- TLR4 (toll like receptor 4)
- TLR6 (toll like receptor 6)
- TLR8 (toll like receptor 8)
- TRIM16 (tripartite motif containing 16)
- USP50 (ubiquitin specific peptidase 50)
- WNT5A (Wnt family member 5A)
